# POU4F3 (POU class 4 homeobox 3)

Organism: Homo sapiens
Source: ChEA3 tissue library, circulatory
Content: genes co-expressed with the factor in samples of this tissue

Co-expressed genes (300):
AC005077.14, AOC2, C17orf100, ANO7L1, PPAN-P2RY11, HPX, TICAM1, RP11-330H6.5, ZNF319, HGS, RAPGEFL1, KCTD13, BCAN, CLASRP, FRS3, SOX15, ARTN, PYY2, SNAPC4, GRINA, FAM53A, ARHGAP39, KRTAP5-2, ZNF316, LRSAM1,
RHBDD3, AP5Z1, SHFL, C11orf91, ZYX, PLCH2, CCDC183, ZNF628, RP11-250H24.2, STX1A, ZNF653, PISD, TSSK5P, AC068134.10, MIER2, ASMTL, NCOR2, CBARP, UNC93B1, GET4, FAM90A1, EMC6, ZNF598, NLGN3, ZNF777,
AC112497.1, TMEM86B, SUPT5H, RBCK1, MAP3K10, CRTC2, AMH, GOLGA8H, OGFR, SIRT6, TBKBP1, CARD9, ZNF385A, NAPA, ZNF696, CEP170B, LLNLR-304A6.2, FBRS, ZNF425, SHISA5, SGTA, VPS37D, ALOX12, RP4-816N1.8, GDF15,
ARL8A, SLC25A28, GMEB2, ZNF837, SLC9A5, ASB6, ZGLP1, OSGIN1, ALG1L6P, ZC3H3, VPS37C, ASIC3, CYSRT1, PPP1R12C, RELA, R3HDM4, CACTIN, BORCS8-MEF2B, NDOR1, REM2, CFAP410, KLF16, HPS1, CEL, SCAF1,
GAK, RP11-793I11.1, CCDC154, CCDC137, TRIP6, SCNN1D, C19orf47, NPHP4, SURF6, RP4-669L17.8, ZNF512B, CFAP184, PRICKLE3, VPS9D1, OVGP1, RP11-347C12.12, INCA1, COL11A2, ATP5MF-PTCD1, STRN4, DAGLA, UNC5CL, PHC1P1, RAB5C, TTLL11,
SUMO2P17, CSNK1D, PML, SRC, SH3GL1P3, TEPSIN, CLDN15, LMTK1, TPRN, HSD17B1P1, UCN, PRR22, MUC20P1, CACNB1, MEF2B, HSD17B1, LRCH4, CYP21A1P, EPHA2, ZNF865, DUSP8, ZNF768, ZFP41, RP11-927P21.7, ZNF705A,
RP11-216L13.17, TRIM26, TRBJ2-7, CAPN15, RP11-434D2.10, SIRT4, ADPRS, METTL25B, PEX14, ZNF205, SPATA25, PARP10, HGFAC, ZSWIM9, ANKRD24, NR1D1, ZNF408, MAPK7, TECTA, LTB4R2, TSSK6, LPAR2, ESS2, IL4I1, C1orf35,
CC2D1A, LRRC71, REXO4, TMCO4, RHBDF2, SLC38A12, HSD17B3, TRIP10, GOLGA8K, DHX58, RP11-598D12.4, PIGZ, RP11-274B21.4, RP4-669P10.19, TH, URAHP, DUSP8P5, AC129492.1, IRF2BP1, SIN3B, INPP5E, UBE2J2, SIRT7, AC132008.1, MED26,
SLC4A11, GRN, TMEM222, NHLH1, TFE3, ATP6V0C, TMCC2, SPHK2, SERPINE1, KLHL17, SCAMP4, NTN5, ANKRD23, TBC1D10B, TMEM115, ATG2A, RNF31, AC006987.6, TMEM74B, KPTN, ZNF335, LOXL2, SLC45A1, CDC42EP1, LBX2,
MBD1, RP4-740C4.5, TSNAXIP1, PRKXP1, MCRIP2P1, SLC5A11, PPP6R1, TMPRSS6, CCDC71, VWA3A, MGAT5B, SLC66A1, TWNK, C11orf68, ZNF574, TBC1D3P5, KLC2, TMEM259, FARSA, LIN37, GRIK4, SSH3, EEFSEC, FOXA1, PRKRIP1,
SLC25A22, KLHL26, MRPL4, RP1-102E24.6, ZNF446, DOLPP1, MCOLN1, PDLIM4, NHLRC1, RHBDL1, LMTK3, RAI1, SP6, CAMTA2, GLI4, STOML1, AC018755.16, RELL2, RP11-599B13.6, CPTP, FLYWCH1, KIF28P, DNASE1L2, EVI5L, ARHGDIA,
TEKT5, DUX4L50, NYAP1, ATG4B, GMIP, ADAMTS13, FOSL1, IQCE, SLX9, RP11-540D14.8, GP1BA, AC004754.3, WDR25, DOHH, CACNG6, RP11-34P13.15, PCSK4, MMP25, RASSF1, OR5BA1P, GPR137, CDK2AP2P2, FCHO1, MYPOP, RPTOR
